Compound: PD089644
Species: Homo sapiens
Database: Probes & Drugs

Targets (10):
- CHRNB2 (cholinergic receptor nicotinic beta 2 subunit): cellular pActivity 7.68
- CHRNA1 (cholinergic receptor nicotinic alpha 1 subunit): cellular pActivity 7.5
- CHRNB1 (cholinergic receptor nicotinic beta 1 subunit): cellular pActivity 7.5
- CHRNA4 (cholinergic receptor nicotinic alpha 4 subunit): cellular pActivity 7.68
- SLC6A3 (solute carrier family 6 member 3): cellular pActivity 5.63
- CHRNA3 (cholinergic receptor nicotinic alpha 3 subunit): cellular pActivity 8.36
- CHRND (cholinergic receptor nicotinic delta subunit): cellular pActivity 7.5
- CHRNB4 (cholinergic receptor nicotinic beta 4 subunit): cellular pActivity 8.36
- CHRNG (cholinergic receptor nicotinic gamma subunit): cellular pActivity 7.5
- SLC6A2 (solute carrier family 6 member 2): cellular pActivity 5.19
